TG(18:3(6Z,9Z,12Z)/18:2(9Z,12Z)/20:3n6)
Homo sapiens, Harmonizome dataset HMDB Metabolites of Enzymes

Link: http://www.hmdb.ca/metabolites/HMDB53057
Set type: metabolite
Association: protein-metabolite associations by manual literature curation
Measurement: association by literature curation

Genes (34):
- APOA1 (apolipoprotein A1)
- APOA4 (apolipoprotein A4)
- APOA5 (apolipoprotein A5)
- APOB (apolipoprotein B)
- APOC3 (apolipoprotein C3)
- APOE (apolipoprotein E)
- CD36 (CD36 molecule (CD36 blood group))
- CEL (carboxyl ester lipase)
- CES1 (carboxylesterase 1)
- CETP (cholesteryl ester transfer protein)
- CPT1A (carnitine palmitoyltransferase 1A)
- CPT1B (carnitine palmitoyltransferase 1B)
- CPT2 (carnitine palmitoyltransferase 2)
- DGAT1 (diacylglycerol O-acyltransferase 1)
- DGAT2 (diacylglycerol O-acyltransferase 2)
- LIPA (lipase A, lysosomal acid type)
- LIPC (lipase C, hepatic type)
- LIPE (lipase E, hormone sensitive type)
- LIPF (lipase F, gastric type)
- LIPG (lipase G, endothelial type)
- LPL (lipoprotein lipase)
- MGLL (monoglyceride lipase)
- MOGAT1 (monoacylglycerol O-acyltransferase 1)
- MOGAT2 (monoacylglycerol O-acyltransferase 2)
- MOGAT3 (monoacylglycerol O-acyltransferase 3)
- MTTP (microsomal triglyceride transfer protein)
- P4HB (prolyl 4-hydroxylase subunit beta)
- PLB1 (phospholipase B1)
- PNLIP (pancreatic lipase)
- PNLIPRP1 (pancreatic lipase related protein 1)
- PNLIPRP2 (pancreatic lipase related protein 2 (gene/pseudogene))
- PNPLA3 (patatin like domain 3, 1-acylglycerol-3-phosphate O-acyltransferase)
- PNPLA4 (patatin like domain 4, phospholipase and triacylglycerol lipase)
- SLC27A1 (solute carrier family 27 member 1)
